estrone sulfotransferase activity
Homo sapiens, Gene Ontology annotations

Catalysis of the reaction: 3'-phosphoadenosine 5'-phosphosulfate + estrone = adenosine 3',5'-bisphosphate + estrone 3-sulfate.

Identifier: GO:0004304
Synonyms: estrone sulphotransferase activity
Parent terms: is a sulfotransferase activity
Aspect: molecular function
Evidence codes: EXP inferred from experiment; IEA electronic annotation; TAS traceable author statement

Genes annotated directly (1):
- SULT1E1 (sulfotransferase family 1E member 1): enables, EXP PMID:11006110; EXP PMID:11884392; EXP PMID:7779757; TAS PMID:8185618; 1 more
